# GOBP_OUTER_MITOCHONDRIAL_MEMBRANE_ORGANIZATION

Organism: Homo sapiens
Source: MSigDB 2026.2.Hs, GO biological process

outer mitochondrial membrane organization

Members (14):
MTCH1 MTCH2 MTX1 MTX2 MTX3 NME3 SAMM50 TOMM20 TOMM22 TOMM40 TOMM5 TOMM6 TOMM7 TOMM70

Exact source: GO:0007008
